Organism: Homo sapiens
Source: Enrichr library Jensen COMPARTMENTS
Set type: proteins located in a subcellular compartment
Resource: http://compartments.jensenlab.org/

Genes (117):
ABCC8, ABLIM1, AOPEP, APBA1, AQP4, CACNA1C, CACNA1D, CACNA1G, CACNA1H, CACNA1I, CACNA1S, CASQ2, CAV3, CD2AP, CDON, CLCN1, CLCN3, CLCN6, CSN3, DLG1, DLG2, DLG3, DLG4, ERG, GBE1,
GJA1, GJA5, GJA9, GJC1, GOLGA3, GYG1, HCN4, HSA-MIR-151A-5P, KCNA1, KCNA2, KCNA3, KCNA4, KCNA5, KCNA6, KCNA7, KCNAB1, KCNAB2, KCNAB3, KCNB1, KCNC4, KCND2, KCND3, KCNE1, KCNE2, KCNH1,
KCNH2, KCNIP2, KCNJ1, KCNJ10, KCNJ11, KCNJ12, KCNJ13, KCNJ14, KCNJ15, KCNJ16, KCNJ2, KCNJ3, KCNJ4, KCNJ5, KCNJ6, KCNJ8, KCNJ9, KCNK1, KCNK2, KCNK3, KCNK6, KCNK9, KCNMA1, KCNN4, KCNQ1,
KCNQ2, KCNS3, LGALS4, LIAS, LIN7A, LIN7B, LIN7C, MALAT1, MGAM, NAV1, NUDT6, ORAI2, PALS2, PIK3CD, PITPNM1, PKP2, PRKAB1, PRRX1, RYR2, SCN1B, SCN3A, SCN4A, SCN5A, SCN9A, SCRT1,
SGK3, SHPK, SLC12A2, SLC8A1, SNTB1, SNTB2, SRF, SUCLG2, SYNPO2L, TNFSF13B, TRAK2, TRDN, TRPC3, TRPV4, USH1G, XK, ZFHX3

Gene set: Inward rectifier potassium channel complex
